Bone marrow_CT2_promonocyte
Homo sapiens, Harmonizome dataset HuBMAP ASCT+B Annotations

Link: http://purl.obolibrary.org/obo/CL_0000559
Set type: cell type
Association: gene-cell type associations from curated genetic association studies
Measurement: association by various assays and literature curation

Genes (12):
CX3CR1, CD38, CCR2, KIT, S100A6, CD14, HLA-DRA, MME, S100A4, CST3, CD34, CD300E
